Organism: Caenorhabditis elegans
Source: Alliance of Genome Resources disease annotations
Evidence codes: IEA electronic annotation

Associated genes (9):
- grd-1 (Ground-like domain-containing protein): implicated via orthology, IEA based on IHH (Hsa)
- grd-2 (Ground-like domain-containing protein): implicated via orthology, IEA based on IHH (Hsa)
- wrt-1 (Warthog protein 1 N-product): implicated via orthology, IEA based on IHH (Hsa)
- grd-11 (GRounDhog (hedgehog-like family)): implicated via orthology, IEA based on IHH (Hsa)
- wrt-4 (Warthog protein 4 N-product): implicated via orthology, IEA based on IHH (Hsa)
- wrt-8 (Warthog protein 8 N-product): implicated via orthology, IEA based on IHH (Hsa)
- hog-1 (HintN domain-containing protein): implicated via orthology, IEA based on IHH (Hsa)
- wrt-7 (Warthog protein 1): implicated via orthology, IEA based on IHH (Hsa)
- qua-1 (Protein qua-1): implicated via orthology, IEA based on IHH (Hsa)

Disease: syndactyly type 1
A syndactyly characterized by complete or partial webbing between the third and fourth fingers and/or the second and third toes that has material basis in heterozygous duplication of a region of chromosome 2q34-q36.
Identifier: DOID:0111816
Synonyms: CHROMOSOME 2q35 DUPLICATION SYNDROME; SD1; SDTY1; syndactyly type 1, with or without craniosynostosis; syndactyly type I; zygodactyly 2
Parent terms: is a autosomal dominant disease; is a chromosomal duplication syndrome; is a syndactyly
